Organism: Homo sapiens
Source: miEAA, NPInter mature

microRNAs (19):
- hsa-miR-2054
- hsa-miR-219a-1-3p
- hsa-miR-219a-2-3p
- hsa-miR-338-3p
- hsa-miR-449c-3p
- hsa-miR-483-3p
- hsa-miR-491-3p
- hsa-miR-518d-3p
- hsa-miR-518e-3p
- hsa-miR-518f-3p
- hsa-miR-519a-3p
- hsa-miR-519b-3p
- hsa-miR-519c-3p
- hsa-miR-520c-3p
- hsa-miR-522-3p
- hsa-miR-523-3p
- hsa-miR-526a-5p
- hsa-miR-655-3p
- hsa-miR-9-3p

microRNA set: KIAA0040
